lymph vessel morphogenesis
Homo sapiens, miEAA, miRPathDB GO Biological process mature

microRNAs (12):
hsa-miR-128-1-5p, hsa-miR-429, hsa-miR-101-3p, hsa-miR-126-3p, hsa-miR-302b-5p, hsa-miR-302d-5p, hsa-miR-138-5p, hsa-miR-200c-3p, hsa-miR-200b-3p, hsa-miR-128-2-5p, hsa-miR-107, hsa-miR-296-5p
